Relations of Homo sapiens CDKN1B in MSigDB transcription factor motif sets, through Pathway Commons

CDKN1B has its expression controlled by AHR [PMID 35182551]; CEBPB; CEBPG; CREB1; E2F1 [PMID 15713665, 17704056]; ETS2; FOXF2; FOXM1; FOXO4 [PMID 10783894, 11094066, 14981546, 15905404, 16266983, 18787071 and 5 more]; JUN [PMID 19959471]; MYOD1; NR3C1; PAX4; REPIN1; SOX9; SP1; SRF; TFAP4; UBP1; YY1; ZEB1; ZIC1.